Organism: Mus musculus
Source: Gene Ontology annotations
Aspect: biological process
Evidence codes: IEA electronic annotation; ISO sequence orthology

Genes annotated directly: involved in, IEA; ISO (4):
- Fbl (fibrillarin)
- Znhit6 (zinc finger, HIT type 6)
- Pih1d1 (PIH1 domain containing 1)
- Nop58 (NOP58 ribonucleoprotein)

GO term: snoRNA localization
Any process in which small nucleolar RNA is transported to, or maintained in, a specific location.
Identifier: GO:0048254
Synonyms: establishment and maintenance of snoRNA localization; small nucleolar RNA localization; snoRNA localisation
Parent terms: is a RNA localization
